Organism: Danio rerio
Source: FishEnrichr library GO Biological Process 2018
Set type: genes annotated to a Gene Ontology biological process

Genes (28):
cdipt, dpm1, dpm2, dpm3, mppe1, pgap2, pgap3, pi4k2a, piga, pigb, pigh, pign, pigo, pigv, pigw, pik3c2a, pik3c2b, pik3c2g, pik3c3, pik3ca, pik3cb, pik3cd, pik3cg, pyurf, si:ch73-49o8,
si:rp71-17i16, vac14, zgc:158659

Set: phosphatidylinositol biosynthetic process (GO:0006661)
